Organism: Homo sapiens
Source: singleCellBase
Tissue: Embryonic stem cells

Markers, PMID 32451506 (1):
SOX10

Markers, PMID 33152263 (2):
HES5, SOX2

Markers, PMID 33152263 (2):
HMGB2, SOX2

Markers, PMID 30639214 (1):
- PAX6 (paired box 6)

Markers, PMID 32946788 (3):
ASCL1 CADM1 STMN2

Markers, PMID 32451506 (1):
- STMN2 (stathmin 2)

Markers, PMID 33152263 (2):
- DCX (doublecortin)
- MAP2 (microtubule associated protein 2)

Markers, PMID 33152263 (2):
OTX2, NRL

Cell type: Neural cells, Embryonic stem cells
Subtypes: Neural crest cells; Radial glia; CycProg; Neural stem cells; Neuronal cells; Postmitotic neurons; Early neurons; Retinal neurons
Papers: Modeling neural tube development by differentiation of human embryonic stem cells in a microfluidic WNT gradient | Defifining the Teratoma as a Model for Multi-lineage Human Development | Structurally Conserved Primate LncRNAs Are Transiently Expressed during Human Cortical Differentiation and Influence Cell-Type-Specific Genes | Multi-layered Spatial Transcriptomics Identify Secretory Factors Promoting Human Hematopoietic Stem Cell Development
